# histone pre-mRNA stem-loop binding (GO:0071207)

Organism: Homo sapiens
Source: miEAA, GO Annotations indirect mature

microRNAs (52):
hsa-miR-1-3p, hsa-miR-105-5p, hsa-miR-106a-3p, hsa-miR-1197, hsa-miR-1277-5p, hsa-miR-129-5p, hsa-miR-155-5p, hsa-miR-186-5p, hsa-miR-208a-3p, hsa-miR-20a-3p, hsa-miR-221-5p, hsa-miR-26b-5p, hsa-miR-30c-5p, hsa-miR-3120-5p, hsa-miR-3124-3p, hsa-miR-329-3p, hsa-miR-362-3p, hsa-miR-3664-5p, hsa-miR-3680-3p, hsa-miR-370-3p, hsa-miR-371a-5p, hsa-miR-371b-5p, hsa-miR-372-5p, hsa-miR-373-5p, hsa-miR-3942-5p,
hsa-miR-450b-5p, hsa-miR-4643, hsa-miR-4703-5p, hsa-miR-4724-3p, hsa-miR-4733-5p, hsa-miR-507, hsa-miR-544a, hsa-miR-548ae-3p, hsa-miR-548ah-3p, hsa-miR-548aj-3p, hsa-miR-548am-3p, hsa-miR-548aq-3p, hsa-miR-548e-5p, hsa-miR-548j-3p, hsa-miR-548p, hsa-miR-548x-3p, hsa-miR-557, hsa-miR-616-5p, hsa-miR-6507-5p, hsa-miR-6738-3p, hsa-miR-6868-5p, hsa-miR-6888-3p, hsa-miR-6893-3p, hsa-miR-7853-5p, hsa-miR-8064,
hsa-miR-8073, hsa-miR-8485
